Transcription factor: lim-4 (LIM/homeobox protein lim-4)
Organism: Caenorhabditis elegans
Source: TF2DNA, genes with a predicted binding site upstream (part 1 of 4)

Predicted targets (9820):
R09H3.2, melo-1, srd-67, T26C11.2, D1044.4, rga-5, F22F4.4, ran-5, F59C6.18, srx-112, nabp-1, rnf-126, F32B6.4, E03H12.7, col-61, acds-10, E04F6.8, H12D21.10, ZK816.1, Y116F11B.2, str-139, srx-121, T21C9.11, R06C1.6, R05G6.1,
F23F12.12, spat-2, cht-2, gid-8, str-1, pxn-2, C47E12.2, smz-1, lys-5, W06B4.1, K02E11.6, srj-8, F38B2.3, enu-3.3, Y106G6D.1, somi-1, eaf-1, ZK1127.5, T06E6.15, asah-2, fbxb-80, nhr-228, Y106G6E.1, F58G1.8, ZC487.1,
sru-42, F36D1.13, sdz-37, clec-3, K02E11.4, str-88, mrps-5, R08E3.2, nep-17, F09C12.8, nssp-71, mecr-2, fbxc-11, slcr-46.3, T23F11.4, ZK813.6, Y51F10.4, F59A3.10, pqn-90, pha-1, decr-1.2, pqn-62, C25A1.15, ZC328.5, Y97E10AR.2,
nhr-62, mutd-1, dpy-21, rde-2, mtx-1, srlf-33, suex-1, K08D10.9, T09E11.6, maa-1, ubc-21, ippk-1, iscu-1, Y43F8C.5, srdh-1, clc-28, ddl-3, tomm-20, fis-2, ZK1290.1, lido-11, F22G12.3, Y37D8A.5, col-92, T09F5.10,
F20D12.7, cyp-34A10, cyp-33E3, ZK177.2, fbxa-97, C49D10.7, C34B2.3, T07A5.7, camt-1, nhr-156, C06G4.4, K05F1.1, str-206, cyp-13A7, ape-1, ptr-21, C24A3.9, K09A9.6, C38D9.13, C39B10.4, best-13, sdz-24, affl-1, C23H3.5, F47B10.3,
usp-46, K11H12.6, str-262, F46E10.18, H08J19.1, lin-59, Y87G2A.2, tpi-1, irld-13, F35E8.7, F45F2.10, dnc-6, Y7A5A.13, dhs-6, try-4, sru-13, C54A12.3, F16G10.15, C46C2.6, T08H4.2, C31B8.1, F15A8.1, F13B12.7, droe-8, lido-7,
bbs-2, swm-1, cyp-33C8, Y39G8B.10, W01C8.5, srbc-1, W01F3.2, F14F9.4, inpp-5K, ZK105.8, H25K10.4, T26H8.4, far-7, fbxc-39, C23G10.2, col-86, snf-6, Y43F8C.17, F16H6.7, F26G1.2, tsp-21, C50F2.5, srw-63, C23H5.12, C15H9.2,
dph-3, ttr-37, F41D3.11, aqp-4, tim-1, tbc-19, sru-18, ceh-79, Y97E10AR.4, sre-39, rps-10, dcr-1, str-255, cpf-1, ZC196.1, ets-8, srh-118, tars-1, apc-17, R144.13, srh-212, str-190, wrt-4, F48D6.4, F08C6.5,
ddi-1, cmtr-2, imb-1, F10C1.1, abtm-1, T05H4.15, str-145, dpy-28, unc-77, F52D2.12, C18B12.4, K06A4.6, ZC487.2, idpp-11, fbxa-213, rrf-1, ile-1, rabi-1, K07F5.6, F54F12.1, ZC449.7, arl-1, W03D8.2, C03F11.4, W02B8.1,
gst-30, F31F6.2, srm-5, F09C6.3, dct-7, glam-2, gip-2, math-32, srbc-9, F15G9.6, vps-22, slc-25A26, epg-4, ZK105.11, zig-1, oac-14, srx-77, apr-1, F10G7.6, try-8, T26E4.7, ubl-5, lsd-1, T26C11.9, F17B5.10,
aagr-4, gldi-6, duo-3, F35H12.7, cacn-1, Y17D7C.2, frpr-17, acs-17, rfc-3, acr-15, ekl-6, T04A11.4, ZC196.4, fos-1, nhr-94, C42C1.12, srg-45, R08F11.1, F21A3.3, best-14, C26C6.10, C25E10.11, F11G11.14, srsx-17, rhi-1,
Y24D9A.7, M02H5.8, srw-124, F31F4.11, algn-9, klf-3, hmg-11, col-116, B0034.5, Y46E12A.3, F14B6.6, str-25, Y54F10AR.1, ZK1053.2, R07B7.2, C28C12.1, T12A7.2, F33C8.2, fbxc-28, Y61A9LA.10, acs-12, C01A2.2, Y73F8A.20, T26E4.18, cyp-34A6,
F10G7.12, fars-1, mpst-5, M04D8.7, elpc-4, Y12A6A.1, R10D12.10, vrp-1, math-2, F26D11.12, F26E4.2, rpn-11, plag-15, F19C6.5, sec-31, col-74, F28A10.9, srv-21, wht-6, grl-16, R10E4.11, lys-2, K05C4.3, W02H5.5, tbcd-1,
let-391, dot-1.3, gei-18, set-8, lron-8, set-14, mltn-6, gly-14, gipc-1, pax-2, paqr-1, srh-95, tag-344, glc-3, snf-7, gtnt-29, E02H9.7, K08C7.7, cam-1, mtx-2, srh-119, C08G9.2, rcan-1, C31H2.4, math-22,
twk-4, tag-51, B0302.4, cth-2, F53G2.3, F14F8.8, ugt-33, F45G2.8, coh-3, Y79H2A.12, F14H3.6, nspe-7, F55F8.3, lin-3, vps-34, F17B5.6, ZK512.11, W02B3.3, hphd-1, pqe-1, krr-1, mcu-1, srh-291, clec-195, mrps-30,
col-178, nssp-83, gtnt-30, pat-12, nhr-135, D1081.6, 21ur-10032, srz-43, F22E5.13, srj-33, scc-2, C33C12.4, kola-2, B0207.6, C35A11.4, rpb-2, pas-3, nlp-119, Y32B12C.3, srv-12, abu-2, K04A8.1, gtnt-6, npax-2, syp-6,
sra-25, ddx-23, jmjd-5, pgp-6, K04F10.7, tgs-1, pgl-1, K10G4.5, pals-16, bath-15, asd-1, snap-1, C04G2.10, pcn-1, gtl-1, unc-18, gpx-2, sru-11, tag-297, C08E3.14, C18H7.12, cisd-3.1, B0554.1, nstp-6, Y79H2A.4,
H03E18.2, sao-1, R102.11, tag-131, T01D3.3, nssp-19, Y48E1C.2, srz-76, F32A11.1, srh-272, M18.3, Y40A1A.1, Y75B8A.33, srw-14, F57B1.1, syx-4, myrf-2, clec-40, F36D4.4, Y40B10A.4, Y20C6A.1, rpl-13, 21ur-14652, clec-29, ZK380.5,
math-42, npr-11, lido-18, amx-1, sri-16, F59E12.6, tbp-1, F20G2.5, Y37B11A.3, K11E4.1, ndua-2, F48C1.3, cuti-1, gcs-1, str-187, fut-8, ZK1067.4, tebp-1, C25H3.17, K10G6.5, T19E7.6, srab-21, srh-276, C03H5.6, K12B6.6,
srd-61, Y24D9B.1, snf-10, K06H7.1, C30F12.4, Y57G11C.5, phyh-1, F58D12.1, K11D12.11, F22D6.15, abch-1, fmo-4, aman-2, clc-2, fbxa-188, ins-17, pdi-1, efhd-1, gpa-10, Y51H4A.21, F28F5.6, F42H10.2, Y71G12B.27, ZC123.1, Y71A12B.24,
ZK994.6, H31G24.3, W03A5.4, Y43F8C.16, dvc-1, R04B3.1, zipt-2.4, R160.3, K09C8.7, lim-9, K09F6.5, H10D12.2, frm-1, srz-14, F26F2.8, C01G10.7, T19H5.6, ZK1098.6, C28C12.12, nadk-2, bro-1, tbx-30, mif-2, fbxa-16, T28C12.2,
dpy-14, smrc-1, daf-9, F59F5.3, apy-1, C14E2.1, phb-1, C54D10.4, fbxa-139, mrpl-51, T19D12.9, trcs-2, srx-118, Y10G11A.90, F28C10.1, Y39B6A.1, C31B8.9, phlp-2, T14B1.1, C03B1.7, pek-1, dlc-2, F52D2.7, cyp-44A1, Y87G2A.19,
gck-3, htp-2, dnj-25, F17B5.8, T23B3.5, Y71G12B.22, F44E2.9, math-19, ZK6.8, mec-5, F23D12.10, nlp-101, pnk-1, tag-65, dct-12, C34C6.2, npp-16, F28C10.4, sre-24, kin-23, acaa-2, C48D5.3, sams-3, swan-1, F35H8.4,
ncx-2, Y7A5A.8, srt-15, sptf-1, nspd-5, wago-2, gpa-14, fog-3, Y105C5B.18, JC8.7, F43C11.1, srsx-40, F36F2.8, K04E7.1, ins-11, B0563.1, fmo-5, C27B7.2, H35B03.2, Y38C1AB.5, hex-1, ZK637.14, C50E3.13, Y43F8B.20, C16B8.3,
rde-1, arle-14, Y73F8A.1159, Y37D8A.25, sre-40, Y116A8C.20, Y94H6A.5, tres-1, srw-32, hpo-27, srd-34, F07B7.13, cpt-2, C08B6.6, gtap-2, T06D10.3, bus-28, ZC15.3, M02B1.4, C30A5.10, F10D2.10, F14H12.17, fkh-7, xbp-1, T04A6.2,
pwp-1, F09G2.2, srbc-17, nas-19, dhhc-10, C05D12.2, ttr-11, Y17G9A.3, clec-193, K07H8.11, C17C3.2, rcs-1, eif-2Bgamma, bkip-1, dbd-12, rps-23, spat-1, ZK809.5, icd-1, ZK688.1, F25G6.9, cca-1, C18H7.5, ZK688.9, srz-67,
T04A6.3, R09F10.3, F11A6.15, F21E9.2, bug-1, pigb-1, T22C1.5, tbc-11, trap-2, F20D6.2, F44E7.9, F46H5.5, nrde-2, Y82E9BR.1, F42A10.5, grl-11, M03F8.5, srt-7, clec-188, C05B5.16, C13A2.3, F36A4.11, F43C9.2, R05H5.7, nhr-187,
rlbp-1, jmjd-3.1, ZK666.2, C24D10.6, C31A11.13, ZK353.5, srx-125, Y17G7B.3, ugt-23, W06F12.3, F55A4.4, linc-29, R08A2.5, F35H12.1, dhs-1, str-263, F44E5.1, sdz-14, npp-19, clec-129, C15F1.2, zig-10, fask-1, asic-2, srbc-20,
K09E3.7, nep-16, calu-1, srx-17, oac-36, F25E5.1, F20G2.1, W06A7.2, rad-50, C17H12.5, syx-5, srx-18, clec-8, H09F14.1, srx-95, T25B6.3, micu-1, lgc-41, C09G9.3, srx-130, Y23H5B.7, Y19D10A.11, ace-2, spp-15, R05G6.11,
elt-4, Y22D7AL.12, plr-1, F16G10.2, sri-29, cnk-1, clec-115, ncam-1, ZK1320.11, ZK185.5, Y71F9AL.8, ZK688.5, cey-1, gst-16, folr-1, nssp-85, fbxa-76, F49D11.11, E01G4.6, T05E7.1, W06G6.12, C25D7.9, arrd-8, C33G8.2, W10G6.1,
oaz-1, acc-2, F26B1.8, puf-3, abu-13, F47B7.5, lev-10, osm-6, ttr-16, str-109, C06C6.7, ril-1, B0244.7, F17C8.6, tag-97, T11F9.21, F10A3.4, fmi-1, srg-7, Y37F4.6, fip-4, txt-11, cyc-1, clec-76, C15C8.8,
D1007.4, dyf-4, gtnt-26, Y54G2A.42, anoh-2, cwp-2, irld-19, W01A8.2, best-2, aipl-1, Y53G8AR.9, chil-19, rgs-11, ZK632.4, qua-1, T02E1.7, R10E4.6, ceh-5, del-2, clec-86, ugt-15, vps-39, srab-7, npl-4.1, C25F9.5,
F18E9.7, B0410.1, slc-36.2, fbxa-223, nonu-1, F21D9.1, Y46H3D.1, Y116F11B.14, nspf-1, B0281.5, F12A10.8, exc-15, enri-2, srb-2, Y116A8C.38, cysl-2, srbc-50, F53F4.2, F57G8.7, F58E6.8, C25A6.1, B0228.9, aagr-1, klp-10, lias-1,
hot-9, K05C4.5, Y71H2AM.12, srh-298, srab-17, H03E18.1, Y106G6G.6, C46H11.3, C16A11.10, lect-2, T13H5.8, T05C1.5, dhp-1, C23G10.7, srg-25, ZC196.8, gcy-6, C18F10.2, F26F12.4, H06H21.8, K10H10.7, F52D10.2, irld-45, cyn-11, C49G7.1,
srbc-14, Y51A2D.18, ndub-7, unc-29, dsb-3, T25B2.2, srh-287, flp-18, nhr-277, F27C1.2, ctbp-1, pqn-63, K12H4.7, pqn-21, F27B3.6, K03B4.1, T28H10.2, F44A6.5, unc-70, D1005.6, W02H5.9, srh-193, Y46B2A.3, dpff-1, Y71H2AM.14,
cah-2, eif-3.F, srg-38, srw-69, clec-61, oac-43, twk-7, Y39C12A.9, M199.2, F36A2.9, gpi-1, ZK1248.4, ccch-3, szy-4, Y51H4A.25, gsox-1, K03H9.1, sorb-1, Y15E3A.3, spp-9, srb-13, cyp-31A5, C03F11.2, C06A6.4, ttn-1,
R03G8.4, math-20, atg-16.2, srh-207, glr-6, K08D8.7, del-1, glb-31, W05E10.5, Y57G11C.30, Y57A10A.3, trpa-2, spsp-1, Y17G7B.17, mma-1, wdr-46, K03A11.1, rskn-1, nlp-90, srh-281, C08G5.1, mod-1, C09H5.1, cytb-5.2, ZK973.8,
clec-1, degt-1, mnk-1, dbl-1, C28A5.6, scav-5, hlh-30, F07E5.7, cdc-48.3, D2021.4, T10C6.7, tatn-1, Y54E10A.11, srz-1, dkf-2, hyl-1, clec-6, egc-2, nfi-1, srfb-1, srh-279, srsx-6, F39H12.1, Y47H10A.4, rga-1,
W05H12.1, clpr-1, lin-56, paxt-1, srh-208, let-99, rabr-3, M70.2, C10B5.1, sra-28, K03C7.3, dnj-3, tiam-1, F07G6.2, semo-1, F36D1.6, osm-1, fbxa-77, F01F1.11, F57B1.8, bli-1, clec-186, rgs-7, F55G7.1, T24E12.10,
F49E8.7, K10C3.5, mab-20, R10E8.5, F18E3.11, teg-4, C30G7.5, F31E9.3, clec-260, ceh-93, srd-47, nsph-2, T20B12.7, Y26G10.1, let-858, stam-1, ced-7, mrps-7, T05A7.1, srw-62, R04D3.2, srg-9, T27E4.1, B0001.2, C37C3.9,
pfd-4, pch-2, trpp-9, ZK1067.3, F49B2.6, dnj-29, clec-92, unc-9, C01B7.5, C05D12.7, VF13D12L.3, rgs-2, F09A5.3, ule-2, E02C12.11, Y65B4BL.1, clec-159, Y5H2B.3, F15H10.7, C49C3.8, str-140, srh-173, C43F9.11, ZC449.4, F13H10.3,
col-148, mob-2, srh-296, W02D7.4, C25F9.15, T10B9.14, Y106G6D.4, T21C9.6, F40F11.3, npr-32, sre-48, nssp-16, str-240, sru-19, pcs-1, gpa-12, hlh-4, ZK822.1, F39B2.3, nhr-214, alh-11, C47F8.1, F56H1.10, dus-2, moc-5,
clec-85, gly-19, idpb-4, tax-2, K07F5.8, rpl-12, F26A1.7, nssp-2, Y53G8AR.5, C13A2.10, T22C1.6, pho-9, sre-4, unc-78, ZK177.11, dnc-4, F23C8.1, srw-144, txbp-3, luc-7L, D2023.6, pals-36, F45C12.9, C28D4.4, Y54H5A.2,
cec-6, ugt-5, D1086.5, srz-6, srab-4, fbxa-141, T01B7.5, R07E3.4, nlp-40, lpr-2, basl-1, srd-29, F40A3.4, nspb-5, srb-5, srh-246, Y73C8B.2, clec-245, F17H10.2, Y69A2AR.14, clec-18, srx-33, ugt-60, F11E6.8, asp-19,
dpyd-1, drd-10, acr-21, acl-4, Y82E9BR.8, nhr-196, pud-4, Y75B12B.13, lpd-3, Y73B6BL.14, T20G5.9, stim-1, phat-2, srh-76, ksr-1, sodh-2, C15C7.6, C46C2.5, T05C1.2, srt-8, T20H9.6, gstk-2, F26H11.4, srw-17, F56A4.12,
ttc-39B, mltn-9, T14F9.2, Y37E11B.2, T20F7.3, hog-1, D1046.2, spin-4, D1054.10, T03F6.3, F48B9.3, dsl-1, clp-7, T27E7.9, xtr-1, F59B2.15, F38E1.11, lgc-26, R08C7.12, nssp-72, Y22D7AR.12, hpo-35, W10D9.2, C04F5.8, sta-1,
glo-1, btf-1, clec-227, gbh-1, ZK899.3, C26B2.2, swd-2.1, nhr-38, F59A6.2, T04D1.2, srx-42, C33A11.2, F53G12.9, T05B4.12, F09E5.7, aap-1, F47E1.17, C53D6.5, pqn-87, W09B7.1, K10B3.1, abcx-1, Y41C4A.17, talp-3, F45E10.2,
K08F9.4, dpy-31, K07G5.5, F10E9.12, F16H6.10, F12A10.9, cank-26, C45G9.10, ketn-1, lpr-7, pugs-11, fbxa-66, C39F7.1, C17E4.19, F49E2.5, nhr-65, C05G5.3, T07F8.4, srj-15, perm-1, dpy-10, R07E4.5, Y20F4.4, col-34, T12G3.6,
F47B10.6, zyg-11, Y82E9BR.6, clec-176, F46B6.6, Y68A4B.3, clec-28, F59B1.8, F54E12.2, col-33, fkh-2, C14B4.2, rpl-14, slr-2, srw-66, T15H9.4, D2092.4, bra-1, hsb-1, C13A10.1, C56C10.6, tct-1, chil-23, clec-59, pid-4,
F41H8.1, wsp-1, C46C11.4, Y22D7AL.13, Y42H9B.3, C49A9.10, R12H7.4, col-132, ift-139, cyn-17, srsx-12, K05C4.9, T24G10.2, knl-2, F28H6.7, slfl-3, F37A4.5, C46C2.3, dct-6, C36B1.9, F07F6.2, cdgs-1, pan-1, T28A8.8, mtig-1,
nlp-61, K07C5.3, spig-15, glr-4, lars-2, ZK673.1, F52E10.4, gyg-2, rig-5, arl-5, C46H11.10, etfb-1, Y47G6A.14, F07E5.8, C50F4.1, F21C10.13, F28B3.6, T08G3.13, K04F10.2, gei-6, pqn-10, F31A9.2, ZK265.7, sru-2, mrp-1,
ostf-4, Y51A2A.16, dlc-4, W09C2.8, Y48G1A.2, Y73F8A.35, T13C5.10, srh-8, daf-7, hrpl-1, eas-1, col-165, mrpl-38, sra-30, Y6G8.9, F14F9.6, bath-30, vha-19, mig-14, sek-1, srw-31, T23B3.1, bet-2, pgp-2, gtf-2H1,
src-2, mppb-1, srt-34, rab-28, try-13, cpsf-1, plpp-1.3, rpb-12, sec-3, str-14, piit-1, ZC53.1, B0395.3, nhr-7, aqp-11, srd-70, lrx-1, gst-29, tyr-1, nas-20, ZK1127.13, alfa-1, wht-7, cyp-23A1, hlh-6,
Y60A3A.8, sdz-10, H04M03.11, mpk-2, spe-58, R12C12.10, grl-14, ima-3, oac-21, cdkl-1, gid-1, cogc-8, har-2, M142.8, vha-12, nduf-6, tmed-1, C16C10.9, hsp-12.3, D2007.3, C49F5.8, F53F4.7, irg-1, B0273.115, acr-25,
Y81G3A.2, T06D8.2, srsx-35, cnx-1, ilcr-2, srw-85, C46F2.1, ccdc-55, F32B5.6, rnf-5, unc-83, fbxb-107, R07H5.9, Y39B6A.10, T13H5.1, dsl-5, epg-6, F58D12.5, deg-1, D1081.4, dylt-1, R166.2, srw-29, F35F10.10, srh-28,
pas-4, pdhk-2, T07F10.5, C35B1.5, glam-5, C55A6.12, spsb-2, F41E6.5, srw-72, F54F12.2, hpo-12, F33E11.3, mps-3, mdt-31, F54F7.8, txl-1, set-32, plg-1, cnc-1, hlh-12, Y94A7B.11, nipi-4, F56F11.4, srsy-1, Y49E10.30,
F27E5.9, ins-16, K11E8.7, rsy-1, F35A5.5, lpr-6, Y69E1A.1, hlh-3, idpb-2, H14A12.3, phy-4, msp-78, Y48G9A.11, C01G5.4, F34D10.3, srg-19, nrf-6, twk-46, bud-31, rsr-2, F58B4.6, ZK858.8, cest-34, ttr-48, eef-2,
prp-6, W07E11.1, T24D5.3, C32D5.7, acer-1, ego-2, nte-2, old-1, fbxb-50, Y64G10A.7, F40C5.2, T08B2.15, ZK470.14, crn-4, erp-44.2, F41G4.7, lit-1, K02E10.5, ina-1, Y6G8.5, C25A11.2, Y32F6A.5, fbxa-21, Y49E10.21, sri-33,
srz-11, rsl-24D1, F29F11.20, nekl-3, him-5, fbxa-40, arl-13, T04G9.6, F28F5.4, F41E6.7, nova-1, spcs-3, exc-6, T08D10.4, C23G10.5, fbxa-51, bath-13, efn-3, fbxa-85, rps-17, Y73B6A.1, C24H12.11, C08H9.16, smp-2, timm-17B.2,
mat-3, Y37D8A.19, C54G4.2, chil-6, math-4, K02D10.8, T07H3.7, cest-3, C49G7.6, vps-15, F56H6.9, arrd-5, szy-2, trpl-4, srx-46, Y44A6B.3, EEED8.18, M02D8.2, pqn-15, bgnt-1.1, Y73F8A.22, K12C11.1, nspa-9, R10E11.5, acs-20,
nhr-49, R05F9.9, smg-5, sre-19, msp-64, K03A11.6, Y26D4A.13, snx-17, F23H11.5, Y77E11A.3, pph-1, C36B1.11, nssp-76, F56F10.2, nhr-14, col-105, T05C1.3, fbxb-117, T24D5.5, srbc-42, elmd-1, pef-1, memi-2, imp-2, nssp-87,
smg-1, T18D3.9, M01A12.4, egl-4, H43E16.1, dhc-4, madf-6, fbxa-202, ins-6, str-196, T12G3.2, spo-11, pals-34, srm-4, C17E7.9, cwc-15, snx-27, str-123, aexr-1, W06F12.2, fhip-1, sre-34, mob-1, daf-11, rad-54.L,
sdz-30, W03F11.5, Y43D4A.4, F41G3.3, Y25C1A.6, C44H9.6, K08D10.11, clec-226, E01G6.2, trpp-5, T19A6.1, mig-18, oac-42, nemt-1, gly-21, F40G9.8, F14H3.5, srh-35, Y49F6B.2, nbet-1, Y92H12A.3, 21ur-14777, D2024.10, ins-14, Y43F11A.4,
srh-78, otpl-5, pes-2.2, cpna-4, gst-41, W09C2.7, Y38H8A.2, str-7, ZC155.4, R06C7.6, srlf-6, catp-5, acr-23, Y43C5A.4, F28C10.3, zmp-5, nhr-164, par-3, drn-1, wrt-5, cht-1, dsc-4, 21ur-10290, math-39, K08D10.13,
toe-2, ZK1290.7, mex-1, F36H12.14, D1025.10, tmyb-1, Y54F10BM.20, mstr-2, gpch-1, dib-1, ham-3, vps-72, tba-6, bath-33, Y37F4.8, lov-1, T28A8.4, R09E10.6, ctg-2, Y60C6A.1, dpf-7, dpf-3, B0457.2, F20B6.4, pugs-10,
Y75B7B.2, srsx-30, F15G9.5, rpa-3, vps-11, zeel-1, gcy-25, fbxb-37, T05A7.7, msp-77, unc-85, Y38F2AR.10, srm-1, F53G12.4, C42D8.9, sre-55, ssp-11, C33G3.6, F29A7.8, pmk-2, F53B2.5, srh-99, F35D11.4, epg-8, hrpf-2,
fln-2, rbbp-5, srbc-48, F55A3.7, ubr-4, mihp-1, fbxb-20, strl-1, idpp-12, cec-7, ZK470.6, C03E10.1, dmd-8, dnj-8, ifa-4, D2030.2, D1086.2, dod-24, exos-2, mrg-1, nhr-5, Y55F3C.9, oxy-4, del-9, ZK673.4,
taap-1, pbs-7, nssp-64, T09E8.4, kin-35, pink-1, col-73, srh-127, srh-72, ador-1, ttr-29, aho-3, fbxa-2, F57A8.6, sart-3, tba-4, sra-13, nlp-76, pct-1, D1086.7, srt-28, F54D1.1, nssp-68, srh-15, F02E11.4,
F56F4.4, Y18D10A.22, F54D10.7, chil-26, C18E9.5, B0019.2, F19G12.3, rde-11, srlf-19, scl-10, F16B3.3, nlp-14, Y43C5B.2, srbc-10, ldb-1, F20B6.6, srz-101, F16B12.7, ftn-1, aph-2, ints-5, zhit-2, ife-3, Y39A1A.3, tbcc-1,
F02C9.2, png-1, dmsr-1, srh-171, bgnt-1.5, enee-1, str-173, Y11D7A.10, sri-25, skr-6, F07F6.7, htp-3, fubl-2, C34B2.4, F37A4.2, ndx-9, R10E8.3, R07A4.3, C38C3.8, pept-2, gtnt-5, spp-30, set-1, xol-1, ceh-37,
B0250.18, F36H12.10, fbxc-54, B0205.5, ZK418.13, set-17, sre-22, F01G10.9, sra-18, F52C6.2, C04B4.1, Y105C5A.12, clec-136, unc-73, F17E5.2, Y47H9C.1, K09E2.3, zim-3, nhr-144, ZC21.6, B0393.4, T22B7.7, dog-1, M163.6, kin-15,
attf-6, E02C12.6, nspa-2, lgc-33, twk-32, str-166, lipl-4, egl-15, F55A11.1, ugt-1, lgc-57, pqn-11, K10H10.4, F23F1.10, Y48G10A.2, trak-1, F46F11.11, srf-3, rpsa-1, dnj-21, tyms-1, eri-1, prdx-2, mks-2, dpl-1,
C30E1.7, josd-1, sri-39, stau-1, F22E12.1, R06B10.1, nab-1, pfs-2, C27C7.7, rbx-2, srbc-27, arv-1, acox-1.5, C13F10.5, F11A5.13, mrp-6, str-252, F37C12.18, C27H2.2, taf-5, C43C3.4, F23F1.2, tax-4, Y75D11A.2, D1086.6,
sru-26, srd-7, Y57G7A.11, rod-1, bath-45, sams-5, sru-3, hex-3, flp-11, 21ur-15405, Y26D4A.5, T13G4.4, srd-2, ZK662.5, C11G10.2, mig-32, sre-8, pgp-1, str-94, srh-50, frpr-13, B0491.6, ceh-36, ran-4, F09B9.4,
Y53C12A.10, C17C3.13, pvf-1, lgg-3, ent-4, K12H6.6, Y59E9AR.10, ser-6, nhl-2, str-41, ZK287.1, C50F4.4, col-87, skr-17, npr-5, Y53F4B.39, srb-8, ZC334.7, F45E1.5, ZK512.1, mtk-1, F26F2.7, cdt-2, C06H5.12, C02F4.5,
eat-17, daf-4, tric-1B.2, fbxa-148, F49D11.3, npp-12, fbn-1, B0464.6, oac-8, lurp-4, nhr-222, irld-36, glb-28, F18E9.4, M01G12.14, srxa-16, str-217, lury-1, ZC443.2, nud-1, fbxa-145, F18C5.10, rplp-0, gcsh-2, pyp-1,
T22D1.3, tmem-131, F59B1.2, ifc-2, cec-5, W02D9.8, bet-1, F28H1.4, K09C4.2, srd-51, btb-17, gpx-7, clc-31, clec-80, try-10, cct-5, nhr-208, F48C1.6, srt-38, cyn-15, C49C3.11, K07B1.4, cutl-19, F10G7.9, C09E7.8,
F57H12.5, msi-1, ugt-46, K05C4.7, clc-18, ceeh-1, dod-21, DC2.5, unc-93, mam-5, srr-6, EGAP2.2, acl-1, K07C11.10, lsm-1, ptr-10, Y40H4A.2, C27D8.4, Y22D7AL.1, stdh-1, K06H6.2, E03H12.5, cutl-20, F10D7.3, srw-88,
R01H2.2, col-125, eri-3, F36H12.3, T05C3.2, Y41D4A.3, srh-34, C04E7.5, T13F2.2, Y73F8A.15, C36H8.1, F58G1.13, cyp-29A2, dagl-2, Y57A10A.29, math-38, T22B2.2, ubc-14, F14D7.12, M04G7.2, dpm-3, F14F7.7, C15A11.7, lrr-1, swsn-9,
cest-35.1, srx-50, dpy-4, R09H10.1, imb-2, B0207.10, sup-26, C47G2.8, tald-1, str-66, Y49E10.18, F29G9.1, T10E9.2, W06G6.17, xbx-5, 21ur-14437, str-264, W01C9.1, gcy-7, srg-40, F52H2.1, C33F10.11, snf-11, oac-60, F22E5.2,
clec-242, ctsa-4.2, exoc-7, C08E3.13, hpo-30, srt-32, T05A7.3, tra-3, F48E8.8, usip-1, C12D8.20, F44G3.7, K04A8.2, lron-12, F17E9.16, rbg-2, srh-49, sqt-1, F59B2.9, Y102A11A.1, cpg-2, F11D5.7, cutl-24, srh-87, nfx-1,
F42G2.7, C10C5.5, B0280.7, C27D9.1, C11H1.8, F46B3.8, Y38F2AR.6, best-5, rnp-2, R160.4, ced-8, ceh-82, catp-6, clr-1, nspe-3, nhr-79, Y47G6A.7, sru-33, lst-5, mam-7, F27C8.2, Y55F3BR.7, F54B3.2, W02D7.8, F55B11.7,
F38A5.6, hecd-1, nhr-249, F46F5.10, sptl-3, F32D8.11, cki-2, atf-2, M03B6.5, wac-1.2, oig-4, lst-4, ttbk-2.2, ari-2, dmd-10, ztf-28, baf-1, him-4, C18D11.7, lron-1, rom-4, npp-20, srh-292, gtnt-16, F18H3.1,
txt-3, scp-1, Y40B10A.5, fbxc-43, nep-1, F55G11.1, irld-52, mrck-1, srh-209, snt-4, rps-21, ekl-7, pxn-1, cbn-1, nhr-146, mrpl-23, T26G10.4, dsb-2, R07E5.5, C06E4.4, T24D1.3, sdz-26, C15H7.4, asp-8, clec-167,
mif-1, F58A6.1, T25B9.1, clec-253, ZK858.2, cyn-12, mtch-1, srh-268, ZC168.2, clec-261, gadr-3, mrps-26, egl-30, sec-61.B, ugt-37, sma-1, nssp-82, arrd-24, gop-1, adah-1, cror-1, Y42H9AR.1, K11H12.10, Y7A5A.3, cbp-1,
tin-13, spr-3, ZK849.6, ceh-45, zig-8, zip-2, srbc-39, vab-3, pycr-1, tag-4, C45G9.11, R05D3.8, wbp-11, F08F8.10, srx-136, srx-76, srx-39, F26G1.1, C39D10.5, dct-10, act-2, clec-9, egl-23, byn-1, C07D10.6,
F13A2.10, Y51H4A.1, twk-3, F26F2.2, tag-124, K04D7.6, scc-1, ntl-2.2, fbxb-24, tbc-20, F58G1.9, W01D2.6, srh-299, abts-1, sul-2, str-96, srbc-40, F13A2.5, pqn-16, C13G5.2, srbc-76, ing-3, hpo-8, dop-5, eakr-1,
nep-12, C38C6.3, lys-8, F08B4.3, Y46H3A.5, sra-31, flp-26, pei-2, C02F4.4, cogc-1, C06G3.3, F34D10.9, golg-4, aat-4, oac-16, srab-16, magu-2, dex-1, W10D9.1, ave-1, srh-288, spe-43, C09B9.7, rrp-8, str-40,
cht-4, phac-1, glt-1, apm-1, T05B4.13, wrt-7, F41E6.8, T25B2.1, prp-39, C17F4.8, gopc-1, srz-12, strm-1, mam-6, nssp-38, irk-1, C05C9.3, K10H10.10, T13F3.4, Y105E8A.27, B0563.9, T09E11.12, ptr-4, laat-1, set-19,
Y58A7A.4, srw-34, srh-10, sri-15, tam-1, F56F4.3, srh-250, F52C6.3, hmg-12, clec-69, ZK262.19, clec-243, str-115, pars-1, F11C1.9, clec-166, C14E2.3, ZK909.3, fipr-25, F49C12.9, C53D6.8, Y110A2AL.5, F40D4.12, T22C8.6, nhr-168,
D2092.10, trpp-6, tkr-2, F20E11.5, pde-6, tbx-11, F35E8.10, mrps-31, Y62H9A.13, T19C3.6, R11F4.3, F44E7.7, B0205.8, fbxb-60, F45E6.1, nhr-158, nlp-1, srgp-1, ZK1055.6, F59E11.5, fbxa-9, rnf-113, srh-89, Y95D11A.3, C28A5.1,
F20C5.7, F01G12.1, F57G9.7, srg-26, C49C3.7, C36F7.5, T07C12.10, M03D4.4, his-39, xbx-1, pdf-1, VY35H6BL.1, clec-191, ect-2, cyp-33C6, oig-2, clec-87, F40G9.7, srg-56, fbxb-78, exos-3, clec-265, sra-14, K02B7.3, serp-1.1,
K12B6.9, C35B1.2, hpo-13, C07A9.13, gdh-1, ugt-56, K07A1.3, snpc-1.3, srw-30, sri-17, srz-20, F56A11.7, fkb-1, C24H12.12, srv-6, F02C12.1, ZK1248.17, glo-3, srw-8, mrps-27, srx-110, F55G1.6, lin-48, cdkr-3, F49C12.1,
C35D10.3, nep-15, eif-2gamma, met-2, lpd-9, fipr-12, W08D2.11, spc-2, nid-1, gldc-1, R04A9.9, mlt-10, F15H10.10, lim-4, F26F2.3, hsp-16.21, txdc-9, nlp-36, pkc-2, srd-45, T13F2.6, C17E4.2, T16G12.10, F44A2.7, miro-2,
atz-1, ccd-5, fbxa-125, B0261.6, C03E10.3, C25H3.8, B0507.2, pbs-3, T22F3.11, ptp-1, srh-261, capg-2, frpr-9, nhr-268, ssu-1, fbxa-183, pst-1, set-6, srd-56, C47A4.3, C06C3.7, clec-241, tor-1, F59B8.1, str-178,
rsd-6, Y47G6A.3, ilys-5, dot-1.5, igeg-2, K08H10.10, srw-102, snr-7, mxl-2, gyf-1, chil-3, trx-2, F53C3.5, C35E7.2, fis-1, T26A5.6, T15B7.15, zgpa-1, M03F8.6, F40B5.2, tomm-7, scyl-1, F52E1.2, tftc-5, srw-95,
rpl-10a, nhr-211, nhr-76, F48A11.2, F49E12.7, clc-17, clec-97, sri-54, F29B9.8, nhr-51, Y51H7BR.4, nhx-1, stc-1, Y32G9A.5, F23D12.2, T11F8.2, srh-257, ZK218.1, clec-247, fipr-26, nrx-1, ceh-54, nhr-286, R07B7.9, fbxl-2,
R13A1.10, F54H12.8, aha-1, rpl-11.1, F13H8.3, nfyc-1, npr-29, Y43F8C.11, math-45, zhp-2, hus-1, T08A9.13, msp-31, bath-44, abt-6, zim-2, Y54E2A.10, T14E8.2, clc-19, R04A9.6, gtnt-42, sup-35, Y48A6B.3, C16C10.13, Y73F8A.36,
cyn-4, grsp-1, Y51B9A.6, C33D3.4, H41C03.1, wago-11, F56D6.12, arrd-6, egrh-1, klo-2, ztf-18, ZK1290.11, nssp-36, F46F3.3, glb-4, R102.4, srt-68, sri-50, C02B10.6, K01A2.10, C32H11.3, B0303.16, cgt-1, srz-95, ZK105.5
